Organism: Homo sapiens
Source: miEAA, miRTarBase mature

microRNAs (61):
- hsa-miR-1200
- hsa-miR-1227-3p
- hsa-miR-1228-3p
- hsa-miR-1247-3p
- hsa-miR-1292-3p
- hsa-miR-155-5p
- hsa-miR-1827
- hsa-miR-1910-3p
- hsa-miR-1976
- hsa-miR-298
- hsa-miR-302c-5p
- hsa-miR-3143
- hsa-miR-3182
- hsa-miR-3199
- hsa-miR-3612
- hsa-miR-365a-5p
- hsa-miR-365b-5p
- hsa-miR-3675-3p
- hsa-miR-3680-3p
- hsa-miR-3691-3p
- hsa-miR-377-3p
- hsa-miR-4279
- hsa-miR-4324
- hsa-miR-4438
- hsa-miR-4480
- hsa-miR-450b-5p
- hsa-miR-4537
- hsa-miR-4539
- hsa-miR-455-3p
- hsa-miR-4684-5p
- hsa-miR-4715-3p
- hsa-miR-4722-5p
- hsa-miR-4727-5p
- hsa-miR-4768-3p
- hsa-miR-495-5p
- hsa-miR-5001-3p
- hsa-miR-507
- hsa-miR-5186
- hsa-miR-544b
- hsa-miR-548c-3p
- hsa-miR-552-3p
- hsa-miR-557
- hsa-miR-5585-3p
- hsa-miR-6499-3p
- hsa-miR-650
- hsa-miR-6511a-5p
- hsa-miR-6516-5p
- hsa-miR-660-3p
- hsa-miR-6738-3p
- hsa-miR-6747-3p
- hsa-miR-6771-3p
- hsa-miR-6778-3p
- hsa-miR-6789-3p
- hsa-miR-6791-3p
- hsa-miR-6829-3p
- hsa-miR-6849-3p
- hsa-miR-6869-5p
- hsa-miR-6872-3p
- hsa-miR-7151-3p
- hsa-miR-7977
- hsa-miR-8052

microRNA set: RDH13
